# S100G

Organism: Homo sapiens
Source: Harmonizome dataset Pathway Commons Protein-Protein Interactions
Set type: interacting protein
Association: protein-protein associations from low-throughput or high-throughput protein-protein interaction data
Measurement: association by data aggregation

S100 calcium binding protein G. This gene encodes calbindin D9K, a vitamin D-dependent calcium-binding protein. This cytosolic protein belongs to a family of calcium-binding proteins that includes calmodulin, parvalbumin, troponin C, and S100 protein. In the intestine, the protein is vitamin D-dependent and its expression correlates with calcium transport activity. The protein may increase Ca2+ absorption by buffering Ca2+ in the cytoplasm and increase ATP-dependent Ca2+ transport in duodenal basolateral membrane vesicles. [provided by RefSeq, Jul 2008] (NCBI Entrez Gene Database, 795)

Genes (1):
BAG3

Link: http://www.ncbi.nlm.nih.gov/gene/795
